# monoamine oxidase activity

Organism: Danio rerio
Source: ZFIN single-gene phenotypes, by affected structure or process
Aspect: molecular function

Catalysis of the reaction: RCH2NHR' + H2O + O2 = RCHO + R'NH2 + H2O2.

Genes whose perturbation gives this phenotype (1):
- gja5b (gap junction protein, alpha 5b): (increased process quality) gja5b<t1/t1> ZDB-PUB-130611-18

Identifier: GO:0097621
Synonyms: amine:oxygen oxidoreductase (deaminating) activity
Parent terms: is a oxidoreductase activity, acting on the CH-NH2 group of donors, oxygen as acceptor
